agnosia
Rattus norvegicus, Rat Genome Database disease ontology annotations

A communication disorder that is a loss of ability to recognize objects, persons, sounds, shapes, or smells while the specific sense is not defective nor is there any significant memory loss.

Identifier: DOID:4090
Synonyms: agnosias; dyspraxia; dyspraxia syndrome; visual disorientation syndrome
Parent terms: is a communication disorder; is a Perceptual Disorders
Child terms with annotated genes: alexithymia (2); anosognosia (1); apraxia (39); cortical deafness (33); pain agnosia (1); alexia (1)
Evidence codes: ISO sequence orthology

Genes annotated directly (1):
- Psen2 (presenilin 2): ISO from ClinVar

Further genes annotated to more specific terms (75):
- Aars2 (alanyl-tRNA synthetase 2, mitochondrial)
- Aifm1 (apoptosis inducing factor, mitochondria associated 1)
- Ankk1 (ankyrin repeat and kinase domain containing 1)
- Ankrd11 (ankyrin repeat domain 11)
- Apoe (apolipoprotein E)
- Aptx (aprataxin)
- Arfgef1 (ARF guanine nucleotide exchange factor 1)
- Arrb2 (arrestin, beta 2)
- Arsa (arylsulfatase A)
- Atp11a (ATPase phospholipid transporting 11A)
- Bcl11a (BCL11 transcription factor A)
- Brat1 (BRCA1-associated ATM activator 1)
- Cacna1a (calcium voltage-gated channel subunit alpha1 A)
- Cacna1h (calcium voltage-gated channel subunit alpha1 H)
- Cdh18 (cadherin 18)
- Cdh2 (cadherin 2)
- Cep135 (centrosomal protein 135)
- Chd8 (chromodomain helicase DNA binding protein 8)
- Chrnb1 (cholinergic receptor nicotinic beta 1 subunit)
- Coq8a (coenzyme Q8A)
- Cul4b (cullin 4B)
- Cux1 (cut-like homeobox 1)
- Diaph1 (diaphanous-related formin 1)
- Diaph3 (diaphanous-related formin 3)
- Ebf3 (EBF transcription factor 3)
- Ercc4 (ERCC excision repair 4, endonuclease catalytic subunit)
- Fdxr (ferredoxin reductase)
- Foxp2 (forkhead box P2)
- Grin2a (glutamate ionotropic receptor NMDA type subunit 2A)
- H1f4 (H1.4 linker histone, cluster member)
- Herc1 (HECT and RLD domain containing E3 ubiquitin protein ligase family member 1)
- Hgsnat (heparan-alpha-glucosaminide N-acetyltransferase)
- Iqsec2 (IQ motif and Sec7 domain ArfGEF 2)
- Kat6a (lysine acetyltransferase 6A)
- Kcnh1 (potassium voltage-gated channel subfamily H member 1)
- Kiaa0586 (KIAA0586 homolog)
- Kif13a (kinesin family member 13A)
- Kif5a (kinesin family member 5A)
- Mfn2 (mitofusin 2)
- Mrtfb (myocardin related transcription factor B)
- Myo15a (myosin XVA)
- Myo7a (myosin VIIA)
- Nefl (neurofilament light chain)
- Nono (non-POU domain containing, octamer-binding)
- Notch3 (notch receptor 3)
- Opa1 (OPA1, mitochondrial dynamin like GTPase)
- Otof (otoferlin)
- Pik3r5 (phosphoinositide-3-kinase, regulatory subunit 5)
- Pnkp (polynucleotide kinase 3'-phosphatase)
- Pnpla8 (patatin like domain 8, phospholipase A2)
- Polr2a (RNA polymerase II subunit A)
- Prps1 (phosphoribosyl pyrophosphate synthetase 1)
- Psen1 (presenilin 1)
- Rab33a (RAB33A, member RAS oncogene family)
- Rai1 (retinoic acid induced 1)
- Setx (senataxin)
- Slc17a8 (solute carrier family 17 member 8)
- Slc52a2 (solute carrier family 52 member 2)
- Slc52a3 (solute carrier family 52 member 3)
- Slc6a4 (solute carrier family 6 member 4)
- Smg9 (SMG9 nonsense mediated mRNA decay factor)
- Srpx2 (sushi-repeat-containing protein, X-linked 2)
- Sufu (SUFU negative regulator of hedgehog signaling)
- Surf1 (SURF1, cytochrome c oxidase assembly factor)
- Tbc1d24 (TBC1 domain family, member 24)
- Timm8a1 (translocase of inner mitochondrial membrane 8A1)
- Tmem43 (transmembrane protein 43)
- Tp63 (tumor protein p63)
- Trpv4 (transient receptor potential cation channel, subfamily V, member 4)
- Ttc19 (tetratricopeptide repeat domain 19)
- Tuba1a (tubulin, alpha 1A)
- Twnk (twinkle mtDNA helicase)
- Wfs1 (wolframin ER transmembrane glycoprotein)
- Ywhaz (tyrosine 3-monooxygenase/tryptophan 5-monooxygenase activation protein, zeta)
- Zc4h2 (zinc finger C4H2-type containing)
